# maturation of SSU-rRNA from tricistronic rRNA transcript (SSU-rRNA, 5.8S rRNA, LSU-rRNA) (GO:0000462)

Organism: Caenorhabditis elegans
Source: WormEnrichr library Coexpression Predicted GO Biological Process 2018
Set type: genes predicted for the term from their co-expression with genes already linked to it

Genes (200):
gcn-1, ubq-2, rpl-11.1, prde-1, phka-1, phb-1, C16A3.6, rps-5, eif-3.B, rps-9, ego-1, ocrl-1, rpl-17, atad-3, ears-1, rrp-1, mars-1, rps-4, gfm-1, rha-2, Y61A9LA.10, dhod-1, fln-1, Y54E10A.11, gtf-2H4,
rps-14, qars-1, pro-2, mrpl-47, ubr-1, F52C6.3, mtm-1, catp-6, parn-1, dnj-10, rtel-1, parg-1, Y52B11A.10, spg-7, dhc-1, smgl-1, mtrf-1L, smg-8, F52C12.2, daf-31, tufm-1, pars-1, met-2, cri-3, mac-1,
nol-6, nud-1, znfx-1, lpd-7, gldi-1, rps-16, msh-6, trr-1, Y53C12B.1, atl-1, nol-14, timm-23, rps-19, abce-1, polq-1, iars-1, nol-53, mrps-9, rpl-11.2, mut-14, dkc-1, mppa-1, rplp-0, sart-3, rrsr-1,
rpl-3, rrf-3, rack-1, rpsa-1, mtcu-2, Y45F10D.7, rps-3, mrps-18B, drr-2, Y48C3A.20, cra-1, rpl-35, pro-1, K10C3.5, Y53G8AR.8, npp-6, eef-2, rpl-13A, rpl-10L, rde-1, lars-2, nrde-2, fars-1, smg-1, eelo-2,
aars-1, rpl-5, dis-3, vars-1, egl-45, rps-23, cdkr-3, alkb-8, wrn-1, vps-54, hpo-29, prdx-6, T23D8.3, rbd-1, rpc-25, rps-7, mrpl-39, mppb-1, mut-7, ddl-3, rpl-34, gmps-1, coq-8, ZK1127.5, W09C5.1,
rpl-22, T22D1.3, ZK1127.4, thoc-2, rps-15, vps-11, mrps-12, hmgs-1, nog-1, nobh-1, mrpl-16, nsun-2, F09E5.3, rpl-31, iars-2, rpl-15, fbxl-3, K02F3.12, msh-5, F46B6.6, jmjd-1.2, F55F8.3, Y54E2A.4, cars-1, rps-27A,
him-1, C25G4.2, K05C4.5, tag-151, ubh-4, mrps-15, tars-1, bop-1, golg-5, lars-1, fars-3, puf-12, elpc-1, Y92H12BL.1, rps-10, rpl-8, adss-1, cox-15, erfa-1, oxy-4, toe-1, eat-3, smg-3, rpl-26, byn-1,
nath-10, rpl-7, mrpl-2, nsun-1, gop-1, mlst-8, cps-6, cox-10, tufm-2, F46F11.1, rps-20, htp-3, abcf-3, rpl-24, lpd-6, nsun-5, ddb-1, R05D3.12, fbf-2, rpom-1, rpl-6, rpl-14, F52C12.6, lias-1, mrpl-24
